Organism: Homo sapiens
Source: Enrichr library DepMap CRISPR GeneDependency CellLines 2023
Set type: genes whose CRISPR knockout reduces the fitness of a cancer cell line
Resource: https://depmap.org/

Genes (579):
ABCA7, ABHD17A, ACAD8, ADAMTSL5, ADAT3, ADGRG1, ADGRG3, ADH5, ADSS2, AIFM1, AK3, AKTIP, ANKRD52, ANKRD65, AP3M1, APC2, AQP12B, ARF1, ARF6, ARHGAP11A, ARHGEF5, ARHGEF7, ARL2BP, ARL6IP5, ARMC10,
ARMC5, ATAD2, ATP5MG, ATP6V0A1, ATP8B3, ATXN7, ATXN7L3, AURKC, B3GNT2, BCL2L12, BIRC6, BRD2, BRD7, BRI3, BRMS1, BRPF1, BRSK1, BSG, BTAF1, BTBD2, BTBD7, C10orf95, C17orf58, C19orf25, C1orf122,
C1orf35, C1orf56, C5orf15, C9orf78, CA5A, CAD, CADM4, CADPS, CALCB, CATSPERQ, CBARP, CCDC106, CCDC137, CCDC87, CCNC, CD177, CD300C, CD3D, CD7, CDC25B, CDC42SE1, CDK6, CEBPD, CELA3A, CELF5,
CENPB, CENPX, CEP97, CFAP263, CHCHD3, CHD8, CHKA, CHRNG, CHTF18, CHTF8, CIMIP2A, CIT, CITED4, CLK2, CMC1, CNN2, CNOT2, COG4, COQ10B, COX4I1, COX6B2, CPNE2, CREB1, CROCC, CRYGD,
CS, CSNK1G2, CTBP2, CTDNEP1, CUL4A, CXCL1, CXCL2, CXXC1, CYC1, DAPK3, DCAKD, DDX19A, DDX39A, DENND3, DHODH, DHX40, DIAPH1, DLST, DNAAF3, DNAJC13, DOT1L, DPH1, DPPA3, DPY19L2, DRAP1,
DRG1, DSTN, DUXA, E2F1, E2F3, EBI3, EEF1A1, EFNA2, EGR2, EHMT2, EIF4H, EIF5AL1, ELF3, ENO1, ENSA, EOGT, EPN1, EPN3, EPOP, ERBB2, ETFB, EXOC2, EXOC8, FAAP100, FADD,
FAM120A, FAM131C, FAM168A, FAM174C, FAM185A, FAM25A, FASN, FBXL6, FCGR1A, FCGR2B, FDX1, FERMT2, FOSL1, FOXA1, FOXO3B, FPGS, FUT4, FZD5, FZR1, GAB2, GADD45B, GALP, GART, GEN1, GET4,
GIPC3, GLMN, GLRX5, GLS, GMNN, GNA11, GNAO1, GNB1, GNG7, GON4L, GOT2, GP6, GRAP, GRIN3B, GSDMD, GTSE1, H1-2, H2AC21, H2AC25, H2AC7, H2AC8, H2BC10, H2BC26, H3-3B, H3-4,
H3C11, H3C4, H3C7, H4C1, H4C2, H4C4, H4C5, H4C7, H4C9, HAPLN2, HDGFL2, HEXIM1, HIGD2A, HNRNPA1, HNRNPA1L2, HNRNPR, HSF1, HUS1, ID2, IGF2BP2, IGLON5, IL11, IMPDH2, INTS15, INTS4,
IPPK, IRF2BP2, ISOC2, IST1, IZUMO4, JMJD6, KAT2A, KAT6A, KATNB1, KCNJ9, KEAP1, KIAA2013, KIDINS220, KIFC1, KISS1R, KLF16, KLF3, KLF5, KLHDC8A, KMT5B, KNTC1, KPNA2, KRAS, KRT8, KRTAP10-9,
KRTAP19-7, KRTAP4-5, KRTAP4-9, KRTAP5-1, KRTAP5-3, KRTAP9-6, KRTCAP2, LAIR1, LAIR2, LCE1B, LCE1F, LCE2C, LEMD2, LEMD3, LENG9, LIAS, LILRA5, LILRB1, LILRB2, LILRB4, LIMD2, LIN54, LINGO3, LLPH, LMOD3,
LPCAT3, LSM14A, LYPLA2, MAEA, MAPK15, MAPK1IP1L, MBD3, MBNL1, MBTD1, MCMBP, MCRIP1, MED19, MED24, METTL1, METTL15, MICOS10, MICOS13, MIDN, MIX23, MKRN1, MLX, MMP15, MMP23B, MNT, MPRIP,
MROH6, MRPL23, MRPL46, MRPL58, MT1F, MTHFD1, MTRF1L, MTRR, MUC20, MXRA7, MYBL2, MYG1, NAGPA, NAMPT, NCOA4, NDE1, NDUFA6, NDUFA8, NDUFB1, NEURL4, NFATC2IP, NFE2L3, NFIC, NKX2-1, NLRC5,
NLRP5, NLRP9, NME2, NOTUM, NPB, NPM1, NSMCE4A, NUP35, NXT1, OGFOD1, ORC3, OTOP2, OTUD5, P4HB, PALM, PARD3, PARL, PC, PCDHB16, PCDHB7, PCDHGC3, PCM1, PCNX3, PCSK4, PDCL,
PDE6G, PDGFRB, PEAR1, PFAS, PIAS4, PIGH, PIGL, PIGV, PIK3CD, PIN4, PIP5K1C, PITPNM1, PKN2, PLCB3, PLEC, PLEKHM1, PLPP2, PLPPR3, POT1, PPCS, PPP1R12C, PPP1R3E, PPP4R3A, PPP6R3, PROB1,
PROK2, PRPF39, PRR14, PRR7, PRRC2A, PRUNE1, PSG5, PSMG1, PTBP1, PTK2, PTPRG, PTPRH, RAB13, RAB43, RAB6A, RAB7A, RAC3, RANBP1, RBM47, RCE1, RDH13, RDM1, REEP6, RER1, REXO1,
RFWD3, RHBDF1, RHD, RHOA, RHOF, RIC8A, RLIM, RNF168, RNF26, RPL13A, RPL15, RPL21, RPL23A, RPL35A, RPL36A, RPL6, RPL7L1, RPS10, RPS2, RPSA, RRAGA, RRAGC, RRN3, RSPH9, SAMD11,
SBNO2, SCAMP4, SCG5, SCNM1, SCRT1, SCYL1, SDHB, SFTPA1, SHC2, SHISA7, SIGLEC11, SIGLEC7, SINHCAF, SIRT7, SLC12A3, SLC16A3, SLC16A5, SLC1A5, SLC25A10, SLC25A22, SLC25A26, SLC25A38, SLC25A41, SLC25A5, SLC2A1,
SLC34A2, SLC38A1, SLC38A2, SLC39A10, SLC3A2, SLC4A2, SLC52A2, SLC7A1, SLC7A5, SMAD7, SMG1, SMIM3, SMS, SMURF2, SNRPD3, SOCS3, SOS1, SOX2, SOX30, SP1, SPEF1, SPINT1, SPINT2, SPMIP10, SPRR1B,
SPTSSA, SQSTM1, SRSF9, SSBP3, SSC5D, ST3GAL1, STAT3, STN1, STRADB, STX4, SUMO2, SUZ12, SYNCRIP, SYT5, TACC3, TADA2B, TADA3, TAF11, TAF13, TAF4, TAFAZZIN, TAX1BP3, TBC1D10C, TCF3, TDG,
TEN1, TFAP4, THAP5, THOP1, TIPARP, TMC4, TMEM150B, TMEM190, TMEM201, TMEM238, TMEM242, TMEM41B, TMEM44, TMEM86B, TMF1, TMPRSS9, TNFRSF8, TNNI3, TNNT1, TNPO1, TOR1AIP2, TOR2A, TOX4, TP53I3, TPGS1,
TRIM61, TSACC, TSC1, TSC2, TSEN34, TTC7A, TUBB4B, TWNK, TYRO3, UAP1, UBA6, UBE2H, UBE2J2, UBE2S, UBE2V1, UBIAD1, UMPS, UNC13D, UNK, UQCR11, UQCRQ, USE1, USP18, USP32, UXS1,
VCF2, VCPIP1, VOPP1, VPS16, VPS4B, VTI1B, WBP2, WDR36, WDR45B, WDR70, WDR76, XPR1, YEATS2, YME1L1, YWHAZ, ZBTB7A, ZBTB9, ZFP28, ZNF217, ZNF320, ZNF468, ZNF524, ZNF579, ZNF580, ZNF593,
ZNF628, ZNF765, ZNF784, ZNF865

Gene set: HCC-78
